HP_ABNORMAL_PITUITARY_STALK_MORPHOLOGY
Homo sapiens, MSigDB 2026.2.Hs, Human Phenotype Ontology

Abnormal pituitary stalk morphology. A structural anomaly of the pituitary stalk, also known as the infundibulum or infundibular stalk, is the connection between the hypothalamus and the pituitary gland. [PMID:25654066]

Exact source: HP:0034977

Members (5):
- FAAP100 (FA core complex associated protein 100)
- MYT1L (myelin transcription factor 1 like)
- OTX2 (orthodenticle homeobox 2)
- ROBO1 (roundabout guidance receptor 1)
- ZRSR2 (zinc finger CCCH-type, RNA binding motif and serine/arginine rich 2)
